Organism: Mus musculus
Source: Alliance of Genome Resources curated wild-type expression
Aspect: anatomical structure

Genes expressed here (5):
- Cblif (cobalamin binding intrinsic factor): (TS28, immunohistochemistry) PMID:34391772
- Cd44 (CD44 antigen): (TS28, immunohistochemistry) PMID:34391772
- Gast (gastrin): (TS28, immunohistochemistry) PMID:34391772
- Pdx1 (pancreatic and duodenal homeobox 1): (TS28, immunohistochemistry) PMID:34391772
- Pgc (progastricsin (pepsinogen C)): (TS28, immunohistochemistry) PMID:34391772

Structure: stomach pyloric region gastric gland
Identifier: EMAPA:27211
Parent terms: part of stomach pyloric region mucosa
